MP:0001917 intraventricular hemorrhage
Mus musculus, Enrichr library MGI Mammalian Phenotype 2017

Set type: genes associated with a phenotype

Genes (14):
- Fli1 (Fli1 proto-oncogene, ETS transcription factor)
- Nme5 (NME/NM23 family member 5)
- Psen1 (presenilin 1)
- E2f5 (E2F transcription factor 5)
- Runx1 (runt related transcription factor 1)
- Kif27 (kinesin family member 27)
- Llgl1 (LLGL1 scribble cell polarity complex component)
- Birc6 (baculoviral IAP repeat-containing 6)
- Cbfb (core binding factor beta)
- Ulk4 (unc-51-like kinase 4)
- Jam3 (junction adhesion molecule 3)
- Adgra2 (adhesion G protein-coupled receptor A2)
- Braf (B-Raf proto-oncogene, serine/threonine kinase)
- Ube4b (ubiquitination factor E4B)
